# Yaf2 (YY1 associated factor 2)

Organism: Mus musculus
Source: TransmiR v3, ChIP-seq

Level 1: binding at a predicted promoter (1):
- mmu-mir-101c
